GO term: positive regulation of fatty acid beta-oxidation
Species: Mus musculus
Database: Gene Ontology annotations
Description: Any process that activates or increases the frequency, rate or extent of fatty acid beta-oxidation.
Identifier: GO:0032000
Synonyms: up regulation of fatty acid beta-oxidation; up-regulation of fatty acid beta-oxidation; upregulation of fatty acid beta-oxidation
Parent terms: is a regulation of fatty acid beta-oxidation; is a positive regulation of fatty acid oxidation; is a positive regulation of lipid catabolic process
Regulates: positively regulates fatty acid beta-oxidation
Aspect: biological process
Evidence codes: IDA direct assay; IEA electronic annotation; IMP mutant phenotype; ISO sequence orthology; ISS sequence or structural similarity

Genes annotated directly (13):
- Mtln (mitoregulin): involved in, IMP PMID:29949755
- Plin5 (perilipin 5): involved in, IDA PMID:17130488; ISO; IEA
- Twist1 (twist basic helix-loop-helix transcription factor 1): involved in, IEA; ISO
- Akt2 (Akt serine/threonine kinase 2): involved in, IEA; ISO
- Abcd1 (ATP-binding cassette, sub-family D member 1): involved in, IMP PMID:18723473; IMP PMID:18854420; IMP PMID:23123468; ISS; 2 more
- Obp2a (odorant binding protein 2A): acts upstream of or within, IDA PMID:21908604
- Plin3 (perilipin 3): involved in, IEA
- Fabp1 (fatty acid binding protein 1, liver): involved in, ISO
- Cpt1a (carnitine palmitoyltransferase 1a, liver): involved in, ISO; IEA
- Abcd2 (ATP-binding cassette, sub-family D member 2): involved in, IMP PMID:18723473; IMP PMID:18854420; IEA; ISO
- Irs2 (insulin receptor substrate 2): involved in, IEA; ISO
- Acsl5 (acyl-CoA synthetase long-chain family member 5): involved in, ISO
- Irs1 (insulin receptor substrate 1): involved in, ISO
